# MAP3K15 (mitogen-activated protein kinase kinase kinase 15)

Organism: Homo sapiens
Source: KEA3, GTEx.coexp library
Content: genes co-expressed with the kinase across GTEx samples

Co-expressed genes (300):
RBKS, RARS2, SLC16A2, GRAMD1B, ADGRV1, SLC40A1, INTS9, PEX3, IDH1, ACSF2, PBX3, NR0B1, RNF128, SNORA59B, GALM, DLK1, BORCS7, KCNG3, ST3GAL5, CYP21A2, ACP1, LINC02476, HELQ, HHAT, TSPAN17,
POR, NHLRC4, LRRN3, NR5A1, BST2, TBX3, KCNK2, JADE3, MERTK, AMHR2, LINC00887, SGSH, AKAP7, GOLM1, QPRT, ALAD, KCTD14, KIF16B, CTNNAL1, TMEM138, MGST1, CYP11A1, SLC23A2, STAMBPL1, ACADVL,
CYP21A1P, PAPSS2, RARRES2, CDH12, ZNF641, ABCC3, CTSD, RDX, MRAP, LDLR, VAPA, PRDX2, LINC02691, PLEKHA5, LRMDA, ZSWIM5, SOAT1, CYB561A3, MRPL33, GSTA1, TBC1D8B, ERV3-1, MOCOS, COA4, HS2ST1,
CHCHD2, COBLL1, ERN1, NECAB3, PDGFD, VSTM4, ALDH9A1, CDKN1C, SCAP, PHACTR2, TPD52L1, TSPAN12, PDSS2, HDAC8, MCOLN3, UNC119B, MRPL49, TAX1BP1, ELP1, DDB1, CD46, ABCA1, ASB4, PAQR5, PEG10,
SIMC1, DNAI3, ZBED10P, VWA5B2, KCNJ5, HIBCH, FAM43B, PARP11, SLC46A1, P3H2, SLC47A1, PPIF, ZNF275, MPV17, TSFM, HDHD3, GASK1B, CACNA1D, SPTSSA, FDXR, PRDX3, GNPTG, HSD3B2, C8orf33, GMPR2,
NEU1, FADS2, FDX1, ARHGAP18, CELA1, RBBP7, TRUB1, SAT2, L3MBTL3, PCCA, ANKRD52, WHRN, MED12, TTC8, IREB2, CYP2W1, LEMD1-AS1, MTFR1L, MTRNR2L5, NUP62CL, GNS, FNDC4, CCN3, ZNF836, ME1,
HSPE1, SEMA6A, NCBP2L, ALKAL2, C2CD2, ARHGEF40, ATR, AUH, MAP3K5, NAT9, TPP1, CERS2, ZNF503-AS2, CREBL2, COX19, SERINC5, CLPTM1, TRAPPC2L, SCARB1, GRPEL1, MINAR1, CLRN1, HSPD1, GSTA3, AQP11,
ALG14, ZNF616, ZNF280A, HSPA9, CLCN7, TMEM150C, TKFC, CAMK1, CCDC134, C4B, LINC02363, ABCB1, SNORA63E, LRRC61, QPCT, KIAA1958, FANCL, SMIM14, LINC01778, MCFD2, RIMS2, FBXO9, AOX1, NBPF1, AS3MT,
AADAC, COX18, PCCB, RMDN2, VAT1, PLBD2, LINC01502, PORCN, LINC01814, MGARP, AKR1B1, MYO7A, SERPINA5, SNTB1, HIBADH, KLHDC8B, NIT1, ING2, ALAS1, PYY2, PLEK2, TMEM106B, KLHL4, KCNN2, RWDD4,
ABCG1, BABAM2, GIPC2, CYB5B, DEXI, MORC4, NXPH1, LINC02243, C1QTNF1-AS1, PEBP1, NRK, SLC37A2, MC2R, KCTD3, CILK1, TM7SF2, EBP, CIAO1, IFITM10, KCNK3, CPEB4, TMEM209, EPHX1, CIMIP2B, UROD,
VEPH1, MISO1, OSBP, MINPP1, UBE2H, UNG, LINC01807, DHCR24, HOXA5, SCPEP1, SLC35F5, TXN2, NFS1, ZNF75D, TRIM24, COX7A2L, LMBR1, PARP3, MEIS1-AS2, KCNQ1, PRLR, ABCF3, PNKP, CTSA, RGN,
GSTA4, STAR, LONP1, SLC8B1, ALDH3A2, H3-7, SULT2A1, MCF2, ABCD1, CYP17A1, GSTA5, TBC1D4, SLC16A9, DUSP16, PPIAP46, CYP11B2, ST8SIA5, MSI2, SREBF1, APOE, PCED1B, MLEC, ARFGAP3, CYP11B1, LDAH
